atrophic gastritis
Drosophila melanogaster, Alliance of Genome Resources disease annotations

GASTRITIS with atrophy of the GASTRIC MUCOSA, the GASTRIC PARIETAL CELLS, and the mucosal glands leading to ACHLORHYDRIA. Atrophic gastritis usually progresses from chronic gastritis.

Identifier: DOID:8929
Synonyms: gastric atrophy
Parent terms: is a gastritis
Evidence codes: IEA electronic annotation

Associated genes (4):
- csw (corkscrew): implicated via orthology, IEA based on PTPN11 (Hsa)
- nrv1 (nervana 1): implicated via orthology, IEA based on ATP4B (Hsa)
- nrv2 (nervana 2): implicated via orthology, IEA based on ATP4B (Hsa)
- nrv3 (nervana 3): implicated via orthology, IEA based on ATP4B (Hsa)
